Organism: Rattus norvegicus
Source: miEAA, GO Annotations mature

microRNAs (1):
- rno-miR-1b

microRNA set: negative regulation of calcium ion export across plasma membrane (GO:1905913)
